COMPARTMENTS Curated 2025
Organism: Homo sapiens
Source: Enrichr
Each entry lists proteins located in a subcellular compartment.

MED13, CDK19, MED12, CDK8, CCNC (CKM COMPLEX)
RAB3A, SLC32A1, SYT1, GAD2, HSPA8, DNAJC5, GAD1, VAMP2 (CLATHRIN-SCULPTED GAMMA-AMINOBUTYRIC ACID TRANSPORT VESICLE)
RAB3A, SLC32A1, SYT1, GAD2, HSPA8, DNAJC5, GAD1, VAMP2 (CLATHRIN-SCULPTED GAMMA-AMINOBUTYRIC ACID TRANSPORT VESICLE MEMBRANE)
RAB3A, SYT1, VAMP2, SLC18A1, SLC18A2 (CLATHRIN-SCULPTED MONOAMINE TRANSPORT VESICLE)
RAB3A, SYT1, VAMP2, SLC18A1, SLC18A2 (CLATHRIN-SCULPTED MONOAMINE TRANSPORT VESICLE MEMBRANE)
PASD1, BMAL1, BMAL2, NPAS2, CLOCK (CLOCK-BMAL TRANSCRIPTION COMPLEX)
COL4A1, COL4A3, COL4A2, COL4A5, COL8A1, COL4A4, COL10A1, COL4A6 (COLLAGEN NETWORK)
COL4A1, COL4A3, COL4A2, COL4A5, COL4A4, COL4A6 (COLLAGEN TYPE IV TRIMER)
MAG, PRG2, PTEN, NCMAP, SIRT2 (COMPACT MYELIN)
NCAPH2, NCAPG2, NCAPG, NCAPD2, NCAPH, NCAPD3, SMC4, RAB33B (CONDENSIN COMPLEX)
ALKBH4, ANLN, RTKN, MYH9, DAG1, PRC1, KIF20B, MAEA (CONTRACTILE RING)
OSBPL8, STIM1, ARV1, ASPH, STIMATE, C2CD2L (CORTICAL ENDOPLASMIC RETICULUM)
NLRP5, ASTL, HEXB, MYH9, PADI6, CALR (CORTICAL GRANULE)
TGFBRAP1, VPS33B, VPS8, VPS11, VPS33A, VPS16, VPS18 (CORVET COMPLEX)
SYNCRIP, DHX9, HNRNPU, YBX1, CSDE1, IGF2BP1 (CRD-MEDIATED MRNA STABILITY COMPLEX)
CHTF8, RFC4, RFC5, RFC2, DSCC1, RFC3, CHTF18 (CTF18 RFC-LIKE COMPLEX)
CUL4B, DDB2, DDB1, DTL, RBX1 (CUL4B-RING E3 UBIQUITIN LIGASE COMPLEX)
TMC2, PIEZO1, PIEZO2, CIB2, KNCN (CUTICULAR PLATE)
CDK9, CCNK, CCNT2, CCNT1, CDK12, CDK13 (CYCLIN/CDK POSITIVE TRANSCRIPTION ELONGATION FACTOR COMPLEX)
ZNF395, LAMP1, GZMB, RNF19B, STXBP2, NKG7, ARL8B (CYTOLYTIC GRANULE)
SNX5, RAB21, MICALL1, CDIP1, LITAF, LITAFD, RAB5A (CYTOPLASMIC SIDE OF ENDOSOME MEMBRANE)
RPS26, RPS29, RPS28, ALG5, NHLRC1, RPL27 (CYTOPLASMIC SIDE OF ROUGH ENDOPLASMIC RETICULUM MEMBRANE)
OS9, USP33, SEL1L, ELOB, SYVN1, FAM8A1, MARCHF6 (CYTOPLASMIC UBIQUITIN LIGASE COMPLEX)
PRKCG, PDZD2, GNAQ, PLCB3, SLC6A4 (CYTOSOLIC REGION)
CDKL5, HSP90AA1, HSP90AB1, SLC32A1, TAOK2, COBL, METAP2 (DENDRITE TERMINUS)
CDKL5, HSP90AA1, HSP90AB1, TAOK2, COBL, METAP2 (DENDRITIC GROWTH CONE)
DAGLA, GRIA1, GPER1, SHISA6, ATP2B4, SHISA9, SHISA8, SHISA7 (DENDRITIC SPINE MEMBRANE)
VCP, RNF139, SELENOS, SEL1L, HM13, AMFR, SYVN1, DERL1 (DERLIN-1 RETROTRANSLOCATION COMPLEX)
PLK4, CDC20B, SASS6, CEP152, DEUP1, CCDC78 (DEUTEROSOME)
RAD51C, RAD51B, RAD51D, XRCC3, SFR1, SWI5, XRCC2 (DNA RECOMBINASE MEDIATOR COMPLEX)
RFC4, RFC5, RFC2, RFC3, SLC19A1 (DNA REPLICATION FACTOR C COMPLEX)
XRCC5, XRCC6, ATP23, XRCC4, LIG4, PRKDC, NHEJ1 (DNA-DEPENDENT PROTEIN KINASE-DNA LIGASE 4 COMPLEX)
DCTN6, ACTR1B, DCTN3, DCTN2, DCTN5, DCTN4, ACTR10, ACTR1A (DYNACTIN COMPLEX)
SGCG, SGCD, SGCE, SGCB, SGCA, DAG1, SGCZ (DYSTROGLYCAN COMPLEX)
KDELR2, ELP2, ELP3, ELP4, ELP5, ELP6 (ELONGATOR HOLOENZYME COMPLEX)
CTSB, CTSL, CTSK, LGMN, CTSS (ENDOLYSOSOME LUMEN)
FAM167A, HSPA5, DNAJC10, HYOU1, PDIA6, MZB1 (ENDOPLASMIC RETICULUM CHAPERONE COMPLEX)
SPTLC1, SPTLC2, SPTLC3, ORMDL3, ORMDL1, SPTSSA, ORMDL2, SPTSSB (ENDOPLASMIC RETICULUM PALMITOYLTRANSFERASE COMPLEX)
RTN4, BCL11B, ATL2, ATL3, LNPK (ENDOPLASMIC RETICULUM TUBULAR NETWORK MEMBRANE)
CHRAC1, POLE, POLE2, POLE3, POLE4 (EPSILON DNA POLYMERASE COMPLEX)
